# 46,XX sex reversal 1

Organism: Homo sapiens
Source: GenCC gene-disease validity submissions

Genes (4):
- NR5A1 (nuclear receptor subfamily 5 group A member 1): supportive (autosomal dominant, Orphanet) PMID:27490115
- SOX3 (SRY-box transcription factor 3): supportive (autosomal dominant, Orphanet) PMID:21183788 PMID:22678921
- SOX9 (SRY-box transcription factor 9): supportive (autosomal dominant, Orphanet) PMID:24140641
- SRY (sex determining region Y): definitive (x-linked, Ambry Genetics); supportive (autosomal dominant, Orphanet) PMID:20301589

Identifier: MONDO:0010766
